Organism: Homo sapiens
Source: Enrichr library Rummagene transcription factors
Set type: gene sets mined from supplementary tables of open-access papers
Resource: https://rummagene.com/

Genes (771):
AAAS, ABCA3, ABCC1, ABCD3, ABHD11, ABHD12, ABHD6, ACBD3, ACBD5, ACOT1, ACOT2, ACSL3, ACSL4, ACVR1B, ADAM15, ADAM17, ADCY6, ADCY9, ADGRL2, AGPAT3, AHCTF1, AKAP1, ALAS1, ALDH3A2, ALG9,
AMFR, ANGEL1, ANKLE2, ANKRD13C, ANKRD46, ANO10, ANO6, ANO8, ANTXR1, APBB1, APBB2, APLP2, APOL1, APOL2, APP, ARFGAP1, ARFGAP2, ARFGAP3, ARHGAP1, ARHGEF4, ARID4B, ARL6IP5, ARL6IP6, ARMCX3, ARNT,
ARV1, ASIC2, ASPH, ASS1, ATAD3A, ATAD3B, ATAD3C, ATF6, ATF6B, ATL1, ATL2, ATP13A1, ATP1A1, ATP1A2, ATP1A3, ATP2A2, ATP2A3, ATP2C2, ATP6AP1, ATP6AP2, ATP6V0A1, ATP6V0A2, AUP1, B3GALT6, BAG2,
BAG4, BAX, BBX, BCAP29, BCAP31, BCL2L13, BCOR, BEND3, BET1, BET1L, BLTP1, BLZF1, BNIP1, BNIP3, BSDC1, BSG, C1QBP, CADM1, CALU, CAMLG, CANT1, CANX, CARMIL3, CCDC47, CCNB2,
CD320, CDC6, CDC73, CDCA2, CDCA3, CDCA8, CDH2, CDK5RAP3, CDKAL1, CDON, CELSR1, CELSR2, CENPN, CEPT1, CERS1, CERS2, CERS6, CFDP1, CHCHD3, CHMP4B, CHMP4BP1, CHMP7, CHP1, CIAO2B, CISD1,
CISD2, CKAP4, CLCC1, CLGN, CLMN, CLPTM1, CLPTM1L, CNNM3, CNST, COA3, COG3, COL2A1, COLEC12, COMTD1, COPE, COPZ1, COX11, COX4I1, CPD, CPLX1, CPNE7, CREB3L2, CSNK2B, CTAGE1, CTAGE15,
CTAGE4, CTAGE6, CTAGE8, CTAGE9, CUX1, CYB5A, CYP51A1, DAG1, DCAF8, DDRGK1, DDX50, DDX54, DENND4B, DEPDC1B, DERL2, DGCR2, DGKE, DHCR7, DHRS1, DHRS13, DHRS7, DNAJC1, DNAJC14, DNAJC16, DNAJC18,
DNAJC19, DNAJC25, DNAJC25-GNG10, DNM1L, DPY19L3, DSC2, ECE1, EI24, EIF2AK3, ELOVL1, ELOVL5, EMC1, EMC2, EMC3, EMC4, EMC7, EMC8, EMD, ENDOD1, ENTREP3, EPC2, EPHX1, ERGIC3, ERLEC1, ERN1,
ERO1A, ESYT1, ESYT2, EXD2, EXO1, EXOSC8, EXT2, FADS1, FADS2, FAF2, FAM169A, FAM171B, FAM177A1, FAM219A, FAT1, FBXL20, FKBP7, FKBP8, FLOT1, FLOT2, FLVCR1, FNDC3A, FNDC3B, FPGT-TNNI3K, FRAS1,
FUNDC2, FURIN, FZD6, GALNT7, GANAB, GBE1, GCC1, GGCX, GGT7, GINM1, GJA1, GK5, GLG1, GOLGA3, GOLGA4, GOLGA5, GOPC, GORAB, GORASP2, GOSR1, GOSR2, GPAA1, GPAM, GPAT4, GPATCH4,
GPC6, GPHRA, GPHRB, GPR108, GPR180, GRAMD1A, GRAMD1B, GRAMD4, GSAP, GTF2F2, GTPBP3, GUCY1B1, HACD2, HACD3, HELLS, HERPUD1, HIGD1A, HK2, HK3, HM13, HMCES, HMGCR, HMOX1, HMOX2, HNRNPA1,
HNRNPA1L2, HNRNPA1L3, HSPA13, HSPE1, IARS2, ICMT, IFNGR1, IGF1R, IGF2R, IK, IKBIP, IL17RA, IL6ST, IMMT, INTS2, IP6K1, IRS1, ITGA6, ITGAV, ITGB1, ITGB5, ITPR1, ITPR2, ITPR3, ITPRIP,
ITPRIPL1, JPH1, JUN, KCNQ5, KDSR, KGD4, KIAA0319L, KNOP1, KTN1, L3MBTL2, LAMB2, LBR, LEMD3, LETM1, LIFR, LMAN1, LMAN2L, LMNB1, LMNB2, LRATD2, LRCH4, LRIG1, LRIG2, LRIG3, LRP1,
LRP2, LRP5, LRP6, LRPAP1, LRRC59, LRRC8A, LRRC8C, LRRC8D, LRRC8E, LSG1, LYSMD3, MACO1, MAGT1, MARCKS, MARCKSL1, MAVS, MBOAT2, MBOAT7, MBTPS1, MCAM, MCM10, MEAK7, MECOM, MESD, MFF,
MGA, MGRN1, MIA2, MIA3, MICAL2, MIEF1, MIEF2, MIGA1, MLF2, MLX, MMGT1, MND1, MOSPD2, MPZL1, MRPL24, MRPS10, MRPS14, MRPS24, MRPS31, MRPS35, MRPS7, MRPS9, MRS2, MTARC1, MTDH,
MTFR1, MTFR1L, MTX1, MTX3, MXRA7, NAB1, NBAS, NDC1, NDRG3, NDUFA12, NDUFA8, NDUFA9, NDUFAF2, NDUFAF4, NDUFB10, NDUFB11, NDUFB3, NDUFB8, NDUFB9, NDUFS8, NENF, NETO2, NFXL1, NGLY1, NOP53,
NOSIP, NOTCH2, NOTCH3, NPTN, NSD1, NUP153, NUP210, NUP35, NUP42, NUP50, NUS1, OCIAD1, OCLN, OS9, OSBPL10, OSBPL5, OSBPL8, OSBPL9, OXA1L, PANX1, PARP16, PBXIP1, PCDH7, PCGF6, PCNX3,
PCYOX1, PCYT1A, PDCL, PDE3B, PDXDC1, PDXDC2P, PDZD8, PEX1, PEX11B, PEX13, PEX19, PGP, PGRMC1, PGRMC2, PIEZO1, PIGK, PIGN, PIGO, PIGP, PIGS, PINX1, PKD2, PKMYT1, PLEKHA3, PLEKHA8,
PLEKHA8P1, PLXNA1, PLXNA3, PNKP, PNPLA6, PNPLA8, PNPT1, PODXL2, POLR2H, POM121, POM121B, POM121C, POMGNT1, POMK, POMP, POP5, POR, PPHLN1, PPM1L, PRAF2, PRDM16, PREB, PRKCH, PRPF3, PRR11,
PRRG1, PSEN2, PSME3IP1, PTCD3, PTDSS1, PTDSS2, PTPMT1, PTPN1, PTPN2, RAB11B, RAB12, RAB14, RAB21, RAB23, RAB24, RAB29, RAB33B, RAB39B, RAB3B, RAB3C, RAB3D, RAB3GAP1, RAB3GAP2, RAB4B, RAB7A,
RABL3, RANBP6, RASSF1, RCN1, RCN2, RDH14, REEP2, REEP3, REEP4, REEP5, REEP6, RER1, RETREG1, RETREG2, RETREG3, REV3L, RFT1, RHBDD3, RHBDF2, RHOT2, RIF1, RING1, RINT1, RNF113A, RNF141,
RNF157, RNF185, RNF2, RNF5, RPLP1, RPN1, RPS5, RRBP1, RTN1, RTN3, RTN4, RUSF1, SAR1A, SAR1B, SARAF, SC5D, SCAMP1, SCAMP2, SCAMP3, SCAMP4, SCAP, SCARB1, SCARF2, SCD, SCFD1,
SCNM1, SCO1, SCYL3, SDE2, SDF4, SEC11A, SEC16A, SEC22B, SEC23A, SEC23IP, SEC24C, SEC62, SEC63, SELENOI, SEMA6A, SENP1, SENP2, SF3B6, SFT2D3, SGPL1, SGTA, SHB, SHROOM1, SIL1, SIRT2,
SLC12A2, SLC12A6, SLC16A1, SLC19A1, SLC25A17, SLC25A46, SLC27A3, SLC27A4, SLC2A1, SLC30A5, SLC30A6, SLC30A9, SLC33A1, SLC35B2, SLC35E1, SLC35F5, SLC39A10, SLC39A14, SLC39A6, SLC39A7, SLC4A2, SLC4A7, SLC6A15, SLC7A1, SLC9A1,
SLITRK5, SLU7, SMIM19, SMO, SMOC1, SNAP29, SNAP47, SOAT1, SP9, SPAG7, SPCS1, SPCS2, SPDL1, SPINT2, SQLE, SREBF2, SRP54, SRPRA, SRPRB, SSR1, SSR3, ST7, STBD1, STEEP1, STIM1,
STIM2, STOM, STT3B, STX12, STX17, STX18, STX4, STX5, STX6, STX8, SUCO, SUGP2, SUN1, SUN2, SURF4, SV2A, SYAP1, SYNE1, SYNE2, SYNE3, SYNM, TACC1, TAF9B, TAOK2, TAP1,
TAPT1, TBL2, TCF12, TDRKH, TECR, TET1, TEX2, TEX264, THEM6, TIMM44, TM9SF2, TMC7, TMCO1, TMED8, TMED9, TMEM109, TMEM120A, TMEM120B, TMEM131, TMEM131L, TMEM161A, TMEM201, TMEM209, TMEM214, TMEM237,
TMEM245, TMEM38B, TMEM39A, TMEM9, TMF1, TMPO, TMPPE, TMTC2, TMTC3, TMX1, TMX2, TMX3, TNNI3K, TOMM22, TOMM70, TOR1AIP1, TOR1AIP2, TRABD, TRAK1, TRIM13, TRIM32, TRIP11, TRPM4, TRPM7, TSPAN10,
TTC13, TTC14, TTC17, TXK, TYW1, TYW1B, UBAC2, UBE2J1, UBE2J2, UBE4A, UBL4A, UBR5, UBXN4, UBXN8, UGGT1, UGT8, UNC93B1, USE1, USP1, USP20, USP32, USP33, USP6, VAPA, VAPB,
VCP, VEZT, VGLL4, VIRMA, VKORC1, VKORC1L1, VMA12, VMA22, VMP1, VPS13D, VRK2, VTI1B, WDR41, WFS1, WLS, WWOX, YIF1A, YIPF3, YIPF4, YKT6, YME1L1, ZBTB10, ZBTB33, ZC3H3, ZC3HAV1,
ZDBF2, ZDHHC13, ZDHHC18, ZDHHC20, ZDHHC3, ZDHHC7, ZFP91, ZFPL1, ZFYVE27, ZMAT2, ZMPSTE24, ZNF148, ZNF189, ZNF281, ZNF318, ZNF569, ZNF768, ZSCAN2, ZSCAN20, ZW10, ZZZ3

Set: PMC6126969-NIHMS979612-supplement-7.xlsx-Tab 2 TurboID 10M ERM proteome-Gene Name ETV5
Study: PMC6126969
